GO term: FAD diphosphatase activity
Species: Arabidopsis thaliana
Database: Gene Ontology annotations
Description: Catalysis of the reaction: FAD + H2O = AMP + FMN.
Identifier: GO:0047884
Synonyms: FAD pyrophosphatase activity; FAD pyrophosphohydrolase activity
Parent terms: is a dinucleotide phosphatase activity
Aspect: molecular function
Evidence codes: IBA biological aspect of ancestor; IDA direct assay; IEA electronic annotation

Genes annotated directly (1):
- NUDX23 (nudix hydrolase homolog 23): enables, IDA PMID:18815383; IEA; IBA

Shown not to apply (1):
- AT5G03430 (phosphoadenosine phosphosulfate (PAPS) reductase family protein): enables, IDA PMID:36273586
